Organism: Homo sapiens
Source: ChEA3 tissue library, pancreas
Content: genes co-expressed with the factor in samples of this tissue

Co-expressed genes (300):
FIP1L1, CDC42SE2, TBCEL, MTRF1L, CEP120, ATE1, LIN54, CDC14A, ADIPOR1, HELQ, RNF11, EIF4E3, UIMC1, SIN3A, DCK, CNOT6L, PRIMPOL, ZNF564, PPM1A, SNX2, YPEL5, NLRC4, ZNF79, SNAP29, IK,
PCGF5, TLK1, BRAP, TSPAN33, PAIP2, MRPS31P4, SLAIN2, ZNF699, H2BC4, FAM13B, GLT1D1, NCOA4, EPS15, MIER1, ZCCHC2, DPP8, ABI1, CNST, WDR44, PPP3CC, MSL2, CDYL, ZNF148, SENP6, METTL14,
OBI1, SSH2, MTMR12, CARNMT1, RAB22A, VAMP7, FBXL3, ZNF615, ING3, JAK2, CSNK1G3, FBXO7, PRKCQ, RAB8B, ARMC8, MBD2, PIK3CA, UBE2Q2, SHOC2, TMEM170B, HERPUD2, SENP1, ZNF624, PPP3R1, BICRAL,
LGALSL, SETD3, RAB6A, FECH, MBNL1, STAG1, KLHL8, AC093642.5, IKZF5, LRRFIP2, SMAP2, EPC2, SERPINA7P1, AC013264.1, AGGF1, XK, NFXL1, TNNC2, C3orf38, HIPK3, NT5C3A, PTPRA, BCL2L2-PABPN1, NCOA1, GABPA,
TASP1, USP12, RC3H2, C1orf162, ATG3, KRTAP19-10P, SSX2IP, TTC33, APPL1, KAT6A, KLF12, TANK, FAM117A, ZFAND4, SETDB2, SLC9A9, RAB11A, SGMS1, MTRNR2L2, BTNL10P, IFIT5, ZNF836, VRK2, CYRIA, MPP7,
FYTTD1, RP13-146A14.1, MAPRE2, RP11-421H10.2, PHF7, ELF1, TCP11L2, RHBDD1, PRKD3, ZNF792, DENND1B, NEK4, NLK, VCPIP1, ACAP2, ZNF222, LUC7L2, ARL15, BCL2, MTURN, BRAF, GLCE, RMDN2, SAXO6, ZNF175,
SP3, RAP1B, ZSCAN32, VAV3, PTP4A2, GTF2A1, IPCEF1, LRRC8B, UBE2J1, HECA, MAN1A2, PPP6C, RP5-945F2.1, RP11-167H9.1, CDC40, PCMTD1, CBLL1, CNOT8, BZW1P2, ANKRD28, TENT5C, MTPN, KLHDC1, KLF1, TDRD3,
MFSD1, LYN, PIP4K2A, ANKRD55, USP25, PPP4R3B, FAM117B, BIN2, NSUN3, PRKCB, VTI1B, AGTPBP1, RHOA, RANBP9, PDCD10, SIAH2, ZMAT2, CRNKL1, DEFB130A, IGHVII-49-1, RP11-1236K1.1, MYCT1, CTC-360J11.6, MKRN1, ERBIN,
REXO1L10P, DGKG, SAMD3, TNFSF8, RP11-17E15.1, ASAP1, KDM4C, OSTF1, DLGAP5P1, RIT1, DNAJC19P3, PLEK, ARHGEF6, GNG5P1, RP1-85D24.4, RP11-768G3.1, IGHVIII-47-1, RAB9AP2, RBMY1KP, GAB3, DNM3, ATF2, GIMAP8, IGHVIII-26-1, PIK3C3,
RP11-108F14.1, ZNF75A, RP11-109F19.1, IGHVIII-67-3, OR2W3, BNIP2, GU182351.11, NCOA2, MORC3, ANKRD13C, RP6-166C19.22, GPR34, ERG, RP11-582E3.4, STX11, BBOF1, COMMD3-BMI1, PLA2G12A, KSR1P1, RAB9AP5, RNF13, APLF, ANO2, RP1-321E8.4, RP11-434J24.3,
HSFY6P, TRIM58, RP11-717K11.2, VAPB, RP11-24P24.1, ZNF510, CDKN2AIP, PCTP, MEF2AP1, SLU7, RP11-417P24.1, STK4, IGHVII-33-1, SOS2, PIK3CG, RPL31P53, RABEP1, RBBP4P6, FLI1, RAPGEF6, IGHVII-65-1, RP11-366M4.11, BTK, CTD-2526A2.6, RNF38,
IGKV2OR2-7, IGKV2OR2-7D, CSGALNACT2, RAB8A, RP11-331O9.2, REXO1L11P, ZNF25, MFAP3L, ABC12-47043100G14.2, AC004866.1, AC005042.1, AC006499.9, AC007322.5, AC008622.1, AC008641.1, AC010518.2, AC010518.3, AC011380.1, AC012363.1, AC016734.1, AC018902.1, AC022210.1, AC026449.1, AC055866.1, AC063956.1

Transcription factor: ZBTB14 (zinc finger and BTB domain containing 14)
